Organism: Homo sapiens
Source: Enrichr library Rummagene transcription factors
Set type: gene sets mined from supplementary tables of open-access papers
Resource: https://rummagene.com/

Genes (33):
- ABCC3 (ATP binding cassette subfamily C member 3)
- APOE (apolipoprotein E)
- ARHGAP32 (Rho GTPase activating protein 32)
- BCL6 (BCL6 transcription repressor)
- CAMK2G (calcium/calmodulin dependent protein kinase II gamma)
- COL8A2 (collagen type VIII alpha 2 chain)
- DIDO1 (death inducer-obliterator 1)
- FAXDC2 (fatty acid hydroxylase domain containing 2)
- GLI3 (GLI family zinc finger 3)
- H2AZ2 (H2A.Z variant histone 2)
- IGFBP5 (insulin like growth factor binding protein 5)
- IL18BP (interleukin 18 binding protein)
- INTS15 (integrator complex subunit 15)
- KCNN4 (potassium calcium-activated channel subfamily N member 4)
- LZTFL1 (leucine zipper transcription factor like 1)
- MGP (matrix Gla protein)
- MT4 (metallothionein 4)
- MTHFD2L (methylenetetrahydrofolate dehydrogenase (NADP+ dependent) 2 like)
- NOTCH4 (notch receptor 4)
- NYNRIN (NYN domain and retroviral integrase containing)
- OTUD3 (OTU deubiquitinase 3)
- PEX3 (peroxisomal biogenesis factor 3)
- PHYH (phytanoyl-CoA 2-hydroxylase)
- PRSS16 (serine protease 16)
- RUSC2 (RUN and SH3 domain containing 2)
- SEMA4C (semaphorin 4C)
- SFPQ (splicing factor proline and glutamine rich)
- SMTN (smoothelin)
- SPINK1 (serine peptidase inhibitor Kazal type 1)
- SYNE2 (spectrin repeat containing nuclear envelope protein 2)
- TFAP2B (transcription factor AP-2 beta)
- TPCN1 (two pore segment channel 1)
- TRIM66 (tripartite motif containing 66)

Set: PMC3858414-NIHMS492171-supplement-1.pdf-33-FOXN3 FOXN3
Study: PMC3858414
